Organism: Rattus norvegicus
Source: Gene Ontology annotations
Aspect: cellular component
Evidence codes: EXP inferred from experiment; IBA biological aspect of ancestor; IDA direct assay; IEA electronic annotation; ISO sequence orthology; ISS sequence or structural similarity

Genes annotated directly (31):
- Abcc1 (ATP binding cassette subfamily C member 1): is active in, IEA; ISO | located in, IDA (part of brain microvascular endothelial cell) PMID:18619525; ISO
- Abcg2 (ATP binding cassette subfamily G member 2): is active in, ISO
- Ace (angiotensin I converting enzyme): located in, IDA PMID:2841539
- Ager (advanced glycosylation end product-specific receptor): located in, IDA PMID:9846897
- Aqp4 (aquaporin 4): located in, IDA PMID:9875338
- Bmpr2 (bone morphogenetic protein receptor type 2): located in, IDA PMID:16271518
- Cav1 (caveolin 1): located in, IDA PMID:16904002
- Cd34 (CD34 molecule): located in, IDA (part of metanephric podocyte) PMID:18319274
- Ceacam1 (CEA cell adhesion molecule 1): located in, EXP PMID:7774714; IEA
- Clca2 (chloride channel accessory 2): located in, IEA
- Cldn4 (claudin 4): located in, IDA PMID:15447685
- Dlg1 (discs large MAGUK scaffold protein 1): located in, IDA PMID:7891172
- Eps15 (epidermal growth factor receptor pathway substrate 15): located in, IDA PMID:16625367
- Erbb2 (erb-b2 receptor tyrosine kinase 2): is active in, IBA | located in, IDA PMID:15499570
- Erbb3 (erb-b2 receptor tyrosine kinase 3): is active in, IBA
- Erbb4 (erb-b2 receptor tyrosine kinase 4): is active in, IBA
- Kcnq4 (potassium voltage-gated channel subfamily Q member 4): located in, EXP PMID:11042367; IEA
- Met (MET proto-oncogene, receptor tyrosine kinase): is active in, IBA | located in, ISO
- P2ry12 (purinergic receptor P2Y12): located in, IDA PMID:21879346
- Plec (plectin): located in, IDA PMID:12389737
- Rapgef3 (Rap guanine nucleotide exchange factor 3): located in, IDA PMID:15464734
- Rhcg (Rh family, C glycoprotein): located in, IDA PMID:20392801
- Slc16a8 (solute carrier family 16 member 8): located in, IDA PMID:9841555
- Slc1a3 (solute carrier family 1 member 3): located in, IDA (part of retina; part of capillary endothelial cell; part of retinal blood vessel endothelial cell) PMID:26133720
- Slc23a1 (solute carrier family 23 member 1): located in, IDA PMID:18668520; ISO
- Slc23a2 (solute carrier family 23 member 2): located in, IDA PMID:18668520; IEA; ISO
- Slc3a2 (solute carrier family 3 member 2): located in, IDA (part of brain microvascular endothelial cell) PMID:11095508
- Slc7a1 (solute carrier family 7 member 1): located in, IDA (part of retinal blood vessel endothelial cell) PMID:19712052; IDA (part of brain microvascular endothelial cell) PMID:29247719
- Slc7a5 (solute carrier family 7 member 5): located in, IDA (part of brain microvascular endothelial cell) PMID:11095508; IDA (part of brain microvascular endothelial cell) PMID:18619525
- Slco1a4 (solute carrier organic anion transporter family, member 1a4): located in, IDA (part of brain microvascular endothelial cell) PMID:18619525; ISO
- Slco1a5 (solute carrier organic anion transporter family, member 1A5): located in, ISS; IEA

Genes annotated directly: located in, ISS; ISO (4):
- Slc22a5 (solute carrier family 22 member 5)
- Aqp1 (aquaporin 1)
- Tacstd2 (tumor-associated calcium signal transducer 2)
- C5ar2 (complement C5a receptor 2)

Genes annotated directly: located in, ISO (17):
- Ank3 (ankyrin 3)
- Aqp5 (aquaporin 5)
- Best1 (bestrophin 1)
- Cd81 (Cd81 molecule)
- Chrm3 (cholinergic receptor, muscarinic 3)
- Itga6 (integrin subunit alpha 6)
- Itgb4 (integrin subunit beta 4)
- Ldlrap1 (low density lipoprotein receptor adaptor protein 1)
- Muc20 (mucin 20, cell surface associated)
- Myo1a (myosin IA)
- Myo1c (myosin 1C)
- Slc1a5 (solute carrier family 1 member 5)
- Slc27a1 (solute carrier family 27 member 1)
- Slc5a6 (solute carrier family 5 member 6)
- Slco1b2 (solute carrier organic anion transporter family member 1B2)
- Tek (TEK receptor tyrosine kinase)
- Tf (transferrin)

Genes annotated directly: located in, IEA; ISO (10):
- Ptprq (protein tyrosine phosphatase, receptor type, Q)
- Slc12a2 (solute carrier family 12 member 2)
- Oscp1 (organic solute carrier partner 1)
- Shroom4 (shroom family member 4)
- Slc6a9 (solute carrier family 6 member 9)
- Slc7a8 (solute carrier family 7 member 8)
- Slc27a5 (solute carrier family 27 member 5)
- Slc16a1 (solute carrier family 16 member 1)
- Abcc10 (ATP binding cassette subfamily C member 10)
- Itga9 (integrin subunit alpha 9)

Genes annotated directly: located in, ISS; IEA; ISO (13):
- Slc22a1 (solute carrier family 22 member 1)
- Slc22a2 (solute carrier family 22 member 2)
- Dtnb (dystrobrevin, beta)
- Slc22a4 (solute carrier family 22 member 4)
- Slco2b1 (solute carrier organic anion transporter family, member 2b1)
- Abcc6 (ATP binding cassette subfamily C member 6)
- Inppl1 (inositol polyphosphate phosphatase-like 1)
- Slco2a1 (solute carrier organic anion transporter family, member 2a1)
- Scn3a (sodium voltage-gated channel alpha subunit 3)
- Abcc3 (ATP binding cassette subfamily C member 3)
- Slco3a1 (solute carrier organic anion transporter family, member 3a1)
- Slc22a6 (solute carrier family 22 member 6)
- Slc22a7 (solute carrier family 22 member 7)

Further genes annotated to more specific terms (268):
Ca2, Cxadrl1, Cdh2, Sptbn4, Arrb2, Bsg, Clcnka, Slc4a10, Aqp3, Slc4a11, Anxa1, Clcn2, Atp12a, Slc6a6, Slc38a3, Cacna1d, Slc22a3, P2ry2, Slco1c1, Slco6d1, Ldlr, Sctr, Slc26a1, Stx4, Erbin,
Slc2a2, Enpp1, Pdgfb, Ndrg4, Kcnq1, Pth1r, Slc8a2, Rapgef4, Cdh1, Cacna1b, Nod2, Ddr1, Slc26a7, Hspa1a, Entpd1, Atp2b4, Flot2, Slc34a1, Hspa1b, Ezr, Gpihbp1, Lrp1, Lrrc1, Anxa2, Slco4a1,
Cacna1c, Slc4a7, Aqp2, Slc29a4, Heph, Marveld2, Slc52a2, Tlr9, Ca14, C5ar1, Prom2, Slc14a2, Slc8a1, Mttp, Slc22a8, Pcmt1, St14, Slc5a1, Cldn19, Tgfa, Stk39, Slco1a8, Tgfbr1, Slc35g1, Slc4a8,
Slc51b, Eppk1, Slc4a4, Cd1d1, P2ry4, Kcnn4, Atp6v1b1, Alpk2, Slco1a1, Slc6a12, Best2, Scrib, Atp2c2, Kcnj16, Vangl2, Mlc1, Slc4a9, Dio1, Slc26a11, Egfr, Tfrc, Kcnj10, Rhbg, Cadm1, Trpc1,
P2ry6, Slc47a1, Cr1l, Slc46a1, Slc43a2, Slc43a3, Scarb1, Frmpd2, Aqp8, Numb, Flot1, Ajap1, Slc39a14, Cdh17, Rasgrf1, Lpo, Stx2, Slc12a6, Cask, Atp1b1, Folr1, Myo1d, Cd300lg, Hpgd, Plpp3,
Slc22a30, Orai1, Tjp1, Slc13a3, P2ry1, Slc40a1, Adcy8, Slc39a8, Slc38a1, Ide, Spef1, Nod1, Lin7c, Lin7a, Aqp9, Slc9a4, Slc26a6, Slco5a1, Grk2, Arrb1, Slc29a1, Msn, Hjv, Slc14a2_v3, Map4k2,
Pianp, Otof, Adam9, Cd44, Slc16a10, Nedd9, Stxbp3, Abcc4, Kcnc2, Aurka, Slc13a5, Abca1, Slc29a2, Casr, Slc4a2, Slco1a6, Vsig1, Aqp7, Calhm1, Cnnm4, Slc4a1, Wasf2, Slc2a1, Akap5, Hcn1,
Epcam, Itga3, Cd46, Slc6a13, Slc9a1, Slc7a7, Iqgap1, Slc16a12, Adora1, Cldn8, Aqp10, Slco6c1, Abca8, Cxadr, Slc16a6, Dsp, Dstyk, Slc5a3, Hsp90aa1, Rab17, Ctnnb1, Cnnm2, S100g, Umod, Atp1b3,
Slc9b2, Cdh16, Calhm3, Fxyd4, Slc31a1, Abcc5, Nkd2, Slc51a, Slc14a1, Fxyd2, Ank2, Ca9, Cd38, Slc2a9, Llgl1, Ctnna2, Atp2b1, Trpc4, Grin1, Dag1, Pdpn, Slco6b1, Slc10a1, Atp1a1, Slc39a5,
Pkd1, Slc41a1, Tshr, Slc26a5, Ap2a1, Disp1, Palm, Ca12, Slc16a3, Epb41, Slc16a7, Atp6v0a4, Mpz, Slc30a1, Lin7b, Vamp8, Gm2a, Atp7a, Ca11, Ptk2, Anxa13, Cldn7, Agtr1a, Pdzd11, Slc22a22,
Slc16a5, Fxyd5, Lrrc7, Hsp90ab1, Bsnd, Atp2b2, Clcnkb, Slc4a5, Kcnj4, Slco4c1, Atp7b, Cftr, Slc17a5, Slc19a1, Cldn1, Hcn4, Lepr, B4galt1

GO term: basal plasma membrane
The region of the plasma membrane located at the basal end of the cell. Often used in reference to animal polarized epithelial membranes, where the basal membrane is the part attached to the extracellular matrix, or in plant cells, where the basal membrane is defined with respect to the zygotic axis.
Identifier: GO:0009925
Parent terms: is a plasma membrane region; part of basal part of cell
Child terms with annotated genes: basolateral plasma membrane (311)
